# LISURIDE

Organism: Homo sapiens
Source: Probes & Drugs

Targets (26):
- ADRB1 (adrenoceptor beta 1): cellular pActivity 6.37
- ADRA1B (adrenoceptor alpha 1B): biochemical pActivity 7.04
- HRH1 (histamine receptor H1): cellular pActivity 7.26
- CYP2D6 (cytochrome P450 family 2 subfamily D member 6 (gene/pseudogene)): cellular pActivity 7.8
- HRH2 (histamine receptor H2): cellular pActivity 5.98
- DRD3 (dopamine receptor D3): agonist, partial agonist; biochemical pActivity 9.6; cellular pActivity 9.85
- ADRB2 (adrenoceptor beta 2): cellular pActivity 7.46
- ADRA1D (adrenoceptor alpha 1D): cellular pActivity 7.54
- HTR2A (5-hydroxytryptamine receptor 2A): agonist, partial agonist; biochemical pActivity 8.6; cellular pActivity 9.06
- HTR6 (5-hydroxytryptamine receptor 6): partial agonist; biochemical pActivity 8.05; cellular pActivity 8.09
- HTR1D (5-hydroxytryptamine receptor 1D): agonist, partial agonist; biochemical pActivity 9.0
- HTR7 (5-hydroxytryptamine receptor 7): agonist; biochemical pActivity 8.75
- ADRA2B (adrenoceptor alpha 2B): other, antagonist; biochemical pActivity 9.2; cellular pActivity 9.45
- OPRM1 (opioid receptor mu 1): biochemical pActivity 4.82
- ADRA1A (adrenoceptor alpha 1A): antagonist; biochemical pActivity 8.1; cellular pActivity 7.1
- HTR1B (5-hydroxytryptamine receptor 1B): agonist, partial agonist; biochemical pActivity 7.7
- HTR1A (5-hydroxytryptamine receptor 1A): agonist; biochemical pActivity 9.75; cellular pActivity 9.45
- KCNH2 (potassium voltage-gated channel subfamily H member 2): biochemical pActivity 4.54
- ADRA2A (adrenoceptor alpha 2A): other, antagonist; biochemical pActivity 9.65; cellular pActivity 9.72
- DRD4 (dopamine receptor D4): agonist, partial agonist; biochemical pActivity 8.3; cellular pActivity 7.05
- ADRA2C (adrenoceptor alpha 2C): other, antagonist; biochemical pActivity 9.6; cellular pActivity 8.78
- DRD2 (dopamine receptor D2): agonist, partial agonist; biochemical pActivity 9.35; cellular pActivity 9.1
- DRD5 (dopamine receptor D5): antagonist, partial agonist; biochemical pActivity 8.5
- HTR2B (5-hydroxytryptamine receptor 2B): antagonist; biochemical pActivity 8.9; cellular pActivity 8.49
- HTR2C (5-hydroxytryptamine receptor 2C): agonist, partial agonist; biochemical pActivity 8.1; cellular pActivity 7.7
- DRD1 (dopamine receptor D1): antagonist, partial agonist; biochemical pActivity 7.2; cellular pActivity 6.92
